# mir-3524

Organism: Gallus gallus
Source: miEAA, miRBase Family precursor

microRNAs (2):
gga-mir-3524a, gga-mir-3525
